Gene set: hemisphere
Species: Homo sapiens
Database: Harmonizome dataset GeneRIF Biological Term Annotations
Set type: biological term
Association: gene-biological term associations from literature-supported statements describing functions of genes
Measurement: association by literature curation

Genes (8):
- APOE (apolipoprotein E)
- NRGN (neurogranin)
- HSD17B10 (hydroxysteroid 17-beta dehydrogenase 10)
- DISC1 (DISC1 scaffold protein)
- BDNF (brain derived neurotrophic factor)
- CACNA1C (calcium voltage-gated channel subunit alpha1 C)
- FLNA (filamin A)
- SLC6A4 (solute carrier family 6 member 4)
